# H3K9me1 IMR90

Organism: Homo sapiens
Source: Enrichr library Epigenomics Roadmap HM ChIP-seq
Set type: genes marked by a histone modification in a cell type, from ChIP-seq
Resource: http://www.roadmapepigenomics.org/

Genes (754):
AARS2, ABCB9, ABI3, ABLIM1, ABLIM3, ACER3, ACLY, ACOT1, ACOT2, ACTR8, ACY3, ADAMTSL1, ADAR, ADAT2, ADCY10, ADH1A, ADH1B, ADH1C, ADORA3, AIFM2, AK8, AKR1B1, ALDH2, ALG14, ALG9,
ALMS1, ALPK1, AMT, ANAPC5, ANAPC7, ANGPTL1, APH1A, APOA5, ARGLU1, ARHGAP17, ARHGEF18, ARHGEF37, ARHGEF6, ARMCX3, ART3, ASB13, ASB5, ASB8, ASL, ASNSD1, ASXL2, ATG14, ATP2B1, ATP2B4, ATP6V0E2,
ATP8B4, B3GNT6, BACH1, BCAS2, BCAT2, BCL2A1, BDP1, BFSP2, BLM, BNIP3L, BRD1, BTG2, BTN2A1, BTN2A2, BTN2A3P, BUB3, C5AR1, C8G, CALCOCO1, CALHM3, CAMK1G, CAND2, CARS2, CAV2, CBX8,
CCDC25, CCDC57, CCDC7, CCL27, CCM2, CCNJ, CCP110, CCRL2, CD160, CD302, CD69, CD96, CDC40, CDC6, CDK14, CDK2AP2, CDR2L, CEACAM1, CEACAM5, CEACAM6, CEACAM7, CELA1, CELF1, CEP41, CHCHD3,
CHML, CHMP4B, CHMP4BP1, CIB1, CITED4, CLCN2, CLDN22, CLDN24, CLEC14A, CLEC9A, CLN5, CLNS1A, CMAHP, COL5A3, COLEC10, COLQ, COMMD10, COMT, COQ3, COX18, CPA4, CPN2, CRTC1, CRYAB, CRYM,
CTAGE1, CTAGE15, CTAGE4, CTAGE6, CTAGE8, CTAGE9, CTSS, CTSW, CYB5R4, CYBRD1, DBNL, DCAF12, DCLRE1A, DCTN4, DCTPP1, DCUN1D5, DDI2, DDOST, DDX10, DDX49, DENND1A, DENND1B, DERA, DEXI, DGKA,
DGUOK, DHRS7, DHX32, DIAPH1, DISC1, DISP1, DNAH5, DNAJA2, DNAJC9, DNAL4, DOHH, DOLPP1, DPEP2, DPH3, DPH3P1, DRP2, DST, DSTYK, DUSP13B, DUSP28, DYNC1I2, DYNLRB2, E2F6, ECSCR, ECT2,
EDNRA, EHF, EIF3F, EIF3K, EIF4G3, EIF5A2, ENG, ENSA, EPB41, ERCC3, ERCC4, ERGIC1, ERI3, ERMN, ESM1, ETV2, EVI2A, EXOC3L1, EXOC6B, F2RL2, FAM184A, FAM3C, FAM53A, FBLN7, FBXO42,
FBXW4, FBXW5, FCRLA, FCRLB, FGF1, FILIP1, FJX1, FKBP2, FOLR2, FOLR3, FOXK1, FURIN, GALM, GALNT1, GANAB, GBE1, GBF1, GBP1, GBP2, GBP3, GDE1, GDF9, GDPD4, GEM, GEMIN5,
GFOD2, GIGYF2, GJA1, GLIPR1L1, GLIS1, GLYCTK, GMFB, GNAI1, GNAT2, GNE, GNG2, GNGT2, GORASP2, GOT2, GPATCH2, GPI, GPN1, GPR183, GPR21, GPR52, GPRC5D, GRB2, GRIK2, GSTO1, GTF2F1,
GTSF1L, GXYLT1, HBB, HBD, HERC4, HGD, HINFP, HK2, HMGCS2, HNMT, HOPX, HP, HPR, HSPB2, HTR1D, IFI27, IFI27L1, IFI27L2, IFI44L, IFRD1, IFT27, IFT81, IGDCC4, IGFN1, IKBKB,
IKBKG, IL12B, IL18BP, IL1B, IL31RA, IL6, INPP5J, IQCK, ISCA1, ISLR, ITGAE, ITGAV, ITGB1BP2, ITGBL1, KANSL3, KCND1, KCNN4, KCNRG, KDM5A, KDM6B, KIAA1755, KIF17, KIF18B, KIF23, KIF3A,
KIF7, KISS1, KLHL36, KRCC1, KRI1, KRT10, KRT33A, KRTAP2-1, KRTAP2-2, KRTAP2-3, KRTAP2-4, LACC1, LACTB, LAMP1, LARP1, LARS2, LATS2, LCA5L, LDHAL6A, LDHAL6B, LGALS9, LGALS9B, LGALS9C, LIMA1, LIMK2,
LIN54, LPCAT2, LSM12, LYPD3, LYRM4, LYVE1, MAFF, MAN2C1, MANBAL, MAP3K2, MAP4K1, MAPK1, MAPKBP1, MAPRE2, MCM3AP, MCPH1, MDFIC, MED6, MEOX1, METTL14, METTL17, METTL18, MFSD1, MFSD8, MIA2,
MIR103A2, MIR107, MIR122, MIR1231, MIR1306, MIR130B, MIR134, MIR136, MIR17, MIR181B2, MIR18A, MIR19A, MIR19B1, MIR20A, MIR214, MIR221, MIR222, MIR299, MIR301B, MIR3064, MIR30B, MIR30C2, MIR30E, MIR31, MIR32,
MIR329-1, MIR329-2, MIR335, MIR33A, MIR345, MIR34A, MIR3618, MIR380, MIR381, MIR432, MIR485, MIR487B, MIR500A, MIR500B, MIR539, MIR668, MIR711, MIR92A1, MIRLET7A2, MLC1, MMAB, MMP10, MNDA, MOCS2, MRFAP1,
MRFAP1L1, MRPL17, MRPL3, MRPL52, MRPL9, MRPS11, MRPS12, MSRA, MT1X, MT2A, MTMR2, MTMR6, MYCT1, NAGLU, NAPB, NAPG, NARS2, NAV2, NDFIP1, NDST1, NDUFA9, NDUFAB1, NDUFB8, NDUFS5, NEDD9,
NEIL3, NENF, NEURL4, NFIX, NLRC5, NOL9, NPHP1, NPTN, NRON, NRSN2, NUDT16L1, NUMBL, NUP160, NUP37, OAZ2, OPN3, OPN4, OR2F2, OR4F6, OR51T1, OSTC, OXCT1, PA2G4, PAFAH1B3, PAK2,
PANX3, PARP12, PCDHGC5, PCGF5, PCM1, PDE1A, PDSS1, PELP1, PEX11G, PF4, PF4V1, PFDN1, PFKFB4, PFKM, PFN4, PGM1, PGPEP1, PGRMC2, PHC2, PHF19, PHF20L1, PIGC, PIGG, PIK3CG, PIP5K1C,
PIWIL2, PKIA, PKP3, PLA2G15, PLAC8, PLCXD2, PLD1, PLD6, PLEK2, PLEKHB2, PLEKHH2, PLS3, PLSCR1, PMPCB, PNMA1, POFUT3, POGLUT1, POGZ, POLR2M, POMGNT1, PPID, PPIF, PPP1R1C, PPP3CC, PPP5C,
PPRC1, PRKAR2A, PRKD3, PRPH2, PRR19, PRR5L, PRRC2C, PRSS12, PSG1, PSG3, PSG4, PSG6, PSG7, PSG8, PSG9, PSMA4, PSMC2, PSMD7, PSME3, PTGS1, PTPN22, PTPN4, PTPRQ, PUS7, PYHIN1,
RAB18, RAB6A, RAB6C, RAB6D, RABIF, RACGAP1, RAD54B, RALGAPB, RAPGEF2, RAPGEFL1, RASGRP3, RASL10B, RASL11B, RBL1, RBM25, RBM41, RCBTB2, RDX, RFC4, RFFL, RHBDF1, RIC8B, RND1, RNF11, RNF13,
RNF2, RNF38, RPAP1, RPL17, RPP40, RTL1, RTP2, RUNX1, S100A4, SAMD12, SBSN, SCD, SCG2, SCOC, SCP2, SCPEP1, SEC22A, SEC61G, SELENBP1, SENP2, SERPINB1, SF1, SFT2D1, SFT2D2, SFT2D3,
SH3BGR, SH3GLB1, SH3TC2, SIAE, SKAP2, SLC22A13, SLC25A26, SLC25A3, SLC25A37, SLC39A10, SLC43A3, SLC8A1, SLC9A9, SMAGP, SMAP2, SMARCC1, SNPH, SNX2, SNX27, SPINT2, SPPL2A, SPPL3, SPTY2D1, SRP19, SRRD,
SRSF7, SS18L2, SSR3, SSRP1, STARD13, STAT1, STRAP, STX2, SYNGR1, SYT16, TAMM41, TAS2R13, TAS2R19, TAS2R20, TAS2R30, TAS2R31, TAS2R33, TAS2R36, TAS2R4, TAS2R43, TAS2R45, TAS2R46, TAS2R50, TBC1D20, TBC1D23,
TBX19, TCEANC, TCF4, TET3, TFIP11, TFRC, TGM4, THUMPD2, TIGD2, TIPRL, TLR1, TM4SF20, TM9SF2, TMCC2, TMED4, TMEM100, TMEM108, TMEM117, TMEM120B, TMEM205, TMEM219, TMEM44, TMEM86A, TMEM8B, TMEM95,
TMOD3, TMPRSS11D, TNFRSF10A, TNFRSF10B, TNFRSF10C, TNFRSF10D, TNFSF10, TOE1, TOR1AIP2, TOR1B, TRAP1, TRAPPC5, TRIM35, TRIM38, TRIM54, TRIM66, TRPA1, TRPC4AP, TRPM4, TRUB1, TSEN15, TSGA10, TSLP, TSN, TSPAN3,
TSSK4, TTC8, TTF1, TTLL13, TUBG2, TUSC3, TXN2, TYW2, UAP1, UBA1, UBA5, UBAC2, UBE2I, UBE2L3, UBE2L5, UBE2N, UBE2NL, UBE2QL1, UBXN1, UBXN4, UFC1, UGT2B10, UGT2B11, UGT2B15, UGT2B17,
UGT2B28, UGT2B4, UGT2B7, ULBP1, ULBP2, ULBP3, UNC45A, UQCRFS1, UQCRFS1P1, URB1, USP10, USP11, USP6NL, UTP23, VAMP5, VEPH1, VIT, VKORC1, VPS33B, VPS37C, VPS39, VWA3A, WARS2, WDR47, WDR48,
WDR76, WDTC1, WFDC3, WHAMM, WIPF2, WIPI2, WWTR1, XRN2, YIPF5, ZBED6, ZC3H4, ZC3HAV1, ZC3HAV1L, ZKSCAN3, ZKSCAN4, ZMYM4, ZNF3, ZNF324, ZNF324B, ZNF335, ZNF438, ZNF474, ZNF524, ZNF629, ZNF655,
ZNF672, ZNF771, ZNHIT3, ZSWIM3
